Gene list: MP_ABNORMAL_BONE_MARROW_CELL_MORPHOLOGY_DEVELOPMENT
Species: Mus musculus
Database: MSigDB 2026.2.Mm, Mammalian Phenotype Ontology
Description: any structural anomaly of the cells found in the bone marrow
Exact source: MP:0002398

Members (697):
3425401B19Rik, Aars2, Abcb1a, Abcb4, Abcc10, Abcc5, Abcg1, Abcg2, Abcg5, Abhd10, Abl1, Ablim3, Acan, Ace, Acer1, Acsm1, Acta2, Acvr2a, Adamts16, Adar, Adgb, Adora3, Adss2, Agbl4, Ago2,
Agtrap, Ahcy, Ahsp, Alg1, Alox15, Amelx, Ang, Angptl7, Ank1, Ano6, Apbb1ip, Apof, Ar, Arhgap1, Arhgap21, Arhgef5, Arid3a, Arid4a, Arid5b, Arln, Art1, Asah1, Ash1l, Asxl1, Atf4,
Atp4a, Atp5mg, Atp7b, Atr, Auh, B4galt1, Babam1, Bach2, Bcar3, Bcl11a, Bcl2l1, Bcl6, Bean1, Bhlhe41, Blm, Blnk, Bloc1s2, Bloc1s5, Bmal1, Bmi1, Bnip1, Bnip3l, Boc, Bod1, Bok,
Bpgm, Brca2, Brd1, Brix1, Btg1, Btk, Bub1b, C1ql3, C1qtnf4, C1qtnf7, C3ar1, C5ar2, Cacna1a, Cbfa2t3, Cbfb, Cbl, Cblif, Ccdc198, Ccl11, Ccnd3, Ccne1, Ccr2, Ccr3, Ccr4, Cd151,
Cd1d1, Cd209b, Cd300a, Cd34, Cd47, Cd59b, Cd74, Cd82, Cdc42ep5, Cdh5, Cdk6, Cdkn1a, Cdkn2c, Cebpa, Cebpb, Cebpe, Chd2, Chic1, Chmp4c, Chordc1, Chrna5, Chrna7, Chrnb2, Cib2, Cilk1,
Cimap1d, Cimip2b, Cish, Clcn1, Clcnkb, Cldn9, Clec11a, Clic5, Clock, Clspn, Clstn1, Cnn2, Cog6, Col10a1, Col17a1, Col4a3, Cpa3, Cpox, Crbn, Creb3l1, Crebbp, Csf1, Csf1r, Csf2rb, Csf2rb2,
Csf3, Csf3r, Cst7, Ctc1, Ctse, Ctsg, Ctu2, Cxcl12, Cxcl13, Cxcr2, Cxcr4, Cyp19a1, Cyth2, D030056L22Rik, Dach2, Dcaf15, Dcc, Dck, Ddrgk1, Dhfr, Diaph1, Diaph3, Dido1, Dkc1, Dlgap2,
Dnal1, Dnm2, Dok1, Dpp3, Dst, Dusp12, Dusp5, Dyrk3, E2f4, Ebf1, Eddm3b, Egr1, Eif2ak2, Elavl1, Elfn2, Elmod1, Emc4, Enpp3, Ep300, Ep400, Epg5, Epo, Epor, Eps8l2, Epsti1,
Epx, Ercc1, Esr1, Esr2, Esrra, Etv6, Exoc6, Fam229b, Fancc, Fancd2, Fanci, Fancl, Fas, Fbxl18, Fbxl19, Fbxo28, Fbxo36, Fbxo7, Fbxo9, Fbxw2, Fbxw8, Fcer1a, Fech, Fes, Fgf2,
Fgfrl1, Fig4, Fkbp5, Fli1, Flt3, Flt3l, Fnip1, Foxn1, Foxp3, Fubp1, Fut4, Fut7, Fzd1, Fzd9, Fzr1, Gab2, Gadd45a, Gadd45b, Galnt1, Galr1, Gata1, Gata2, Gcnt1, Gcsh, Gfi1,
Gfi1b, Gfus, Ggct, Gigyf2, Gimap5, Git2, Gja1, Gnai2, Gnao1, Gnrh1, Gon4l, Got1, Gp1ba, Gp9, Gpc3, Gprc5c, Gt(ROSA)26Sor, Hapln3, Has1, Hax1, Hck, Hddc2, Hectd1, Hemgn, Herc1,
Herc4, Herc6, Hhex, Hip1, Hirip3, Hmgb3, Hnrnpd, Hook3, Hoxa9, Hoxb4, Hprt1, Hpse, Htr3a, Htra2, Icam1, Icam2, Id1, Id2, Ifi44, Ifnb1, Ifng, Ifngr1, Ikbkg, Ikzf1, Il10,
Il13, Il13ra1, Il13ra2, Il17b, Il17rb, Il1r1, Il1rl1, Il2, Il21r, Il25, Il2rb, Il2rg, Il31ra, Il33, Il3ra, Il4, Il4ra, Il5, Il5ra, Il6st, Il7, Il7r, Impact, Inca1, Ing5,
Inpp5d, Irag1, Irf2bp2, Irf8, Islr, Itch, Itgal, Itgam, Itgb2, Itgb7, Jak1, Jak2, Jam2, Jam3, Jarid2, Kat6a, Kcnip1, Kcnj10, Kcnj9, Kcnk13, Kdm1a, Kif5c, Kiss1r, Kit, Kitl,
Klf1, Klf13, Klhdc7b, Klk4, Kmt2a, Kmt2e, Kras, Krt33b, Lair1, Lama4, Lat, Lbp, Lbr, Lcn12, Lcn2, Ldb3, Ldha, Lepr, Lgals3, Lgmn, Lhx2, Lif, Lig1, Lig4, Limd1,
Lmbr1l, Lmo2, Lpin3, Lrfn2, Lrrk1, Lsm14a, Lta, Ltb4r1, Ltbp4, Ly6a, Lyn, Lyst, Macroh2a1, Mafg, Man2b2, Map3k14, Mapkapk2, Marchf8, Matk, Mcm3, Mcpt8, Mdm2, Mecom, Med1, Med30,
Meis1, Mif, Mir142, Mir144, Mir146, Mir223, Mir451a, Mki67, Mmd, Mmgt2, Mmp9, Morrbid, Mpig6b, Mpl, Mpp1, Mpzl3, Ms4a4a, Msi2, Msmp, Msn, Mvk, Mxd1, Mxra7, Myb, Myc,
Myh9, Nbeal2, Ncam2, Nckap1l, Ncoa5, Ncoa6, Ncor2, Ndfip1, Nedd1, Nexmif, Nfatc2ip, Nfe2, Nfkb1, Nfkbia, Nherf1, Ninl, Nkg7, Nlgn3, Nlk, Nmnat3, Nos2, Nos3, Npm1, Nprl2, Npsr1,
Nr3c1, Nsg1, Ntrk1, Nudcd3, Nudt15, Ociad1, Opn3, Oprm1, Osmr, Otud6a, Otud6b, Pan2, Pard3, Parp12, Parp2, Pbx1, Pcbp2, Pcdhb13, Pclaf, Pdgfb, Pdia6, Pebp1, Per2, Pfdn1, Pfkfb2,
Pgm3, Phf19, Phf20, Phldb2, Pias1, Picalm, Pik3c2a, Pik3cg, Pip5k1c, Pklr, Pknox1, Pla2g10, Pla2g5, Plaat5, Plcd1, Plcg1, Plcl2, Plek2, Plscr1, Polg, Popdc1, Ppp2r1b, Ppt2, Prdm11, Prdx2,
Prf1, Prg2, Prkab1, Prkab2, Prkdc, Procr, Pros1, Pstpip2, Ptch2, Ptgdr2, Ptpn11, Ptpn2, Ptpn6, Ptprc, Pus1, Pycr2, Rab19, Rabggta, Rad50, Raf1, Rag1, Rag2, Ramp1, Ranbp10, Rap1gap,
Rapgef2, Rasa3, Rasal3, Rassf2, Rb1, Rbl1, Rbm15, Rbm38, Rcor1, Rel, Relb, Rft1, Rgs18, Rgs4, Rhbdf1, Ric8b, Riox2, Rnase2a, Rnf168, Rnf19b, Rnf208, Rnf8, Rnh1, Rpl27a, Rpl5,
Rplp1, Rps12, Rps27l, Rtraf, Runx1, Runx2, S1pr4, Sac3d1, Samd9l, Satb1, Saxo1, Selp, Selplg, Senp1, Serpini2, Setx, Sf3b1, Sgce, Sh2b3, Sharpin, Siglecf, Sik3, Sin3b, Sipa1, Sirpa,
Sirt1, Sirt6, Slc20a1, Slc35c1, Slc37a4, Slc3a1, Slc48a1, Slc4a1, Slc4a4, Slc7a1, Slc7a5, Slfn14, Slx4, Smap1, Smc5, Smoc1, Snrnp40, Socs1, Sod1, Sod2, Son, Sos1, Sp1, Sp3, Spata2,
Speg, Spi1, Spink2, Spns3, Spp1, Spred1, Spred2, Spta1, Stat1, Steap3, Stim1, Sting1, Stra6l, Syk, Tal1, Tbk1, Tcim, Tcirg1, Tdp2, Ten1, Tet2, Tfrc, Thbs1, Thpo, Timd2,
Timp1, Tle4, Tm7sf2, Tmcc2, Tmem150b, Tmem219, Tmem8b, Tmod3, Tmpo, Tmub2, Tnfaip3, Tnfrsf11a, Tnfrsf1a, Tnfrsf9, Tnfsf11, Tnip1, Tomm5, Tor1b, Tpcn2, Tph2, Tpm4, Tra2a, Trat1, Treh, Trib1,
Trim21, Trp53, Trpc2, Tsc22d3, Tspo2, Ttc7, Tuba4a, Twsg1, Tyk2, Tyro3, Ube2b, Ube2j2, Ube2u, Ufl1, Unc93b1, Urah, Uros, Usp1, Usp16, Vasp, Vhl, Wac, Was, Wdr1, Wfdc2,
Wipf1, Xpo7, Xrcc5, Xrcc6, Zc3h12a, Zc3hav1l, Zfand2b, Zfp142, Zfp292, Zfp35, Zfp36l2, Zfp385a, Zfp398, Zfp474, Zfp503, Zfp595, Zfp639, Zfp771, Zfpm1, Zftraf1, Zfyve16, Zswim1
